GO term: axon development
Species: Canis lupus familiaris
Database: Gene Ontology annotations
Description: The progression of an axon over time. Covers axonogenesis (de novo generation of an axon) and axon regeneration (regrowth), as well as processes pertaining to the progression of the axon over time (fasciculation and defasciculation).
Identifier: GO:0061564
Parent terms: is a neuron projection development
Child terms with annotated genes: axonogenesis (199); axonal fasciculation (7); axon regeneration (4)
Aspect: biological process
Evidence codes: IBA biological aspect of ancestor; IEA electronic annotation

Genes annotated directly: involved in, IBA; IEA (16):
- GPM6B (glycoprotein M6B)
- ATOH1 (atonal bHLH transcription factor 1)
- OLIG2 (oligodendrocyte transcription factor 2)
- NEUROG2 (neurogenin 2)
- ATOH7 (atonal bHLH transcription factor 7)
- NEUROD1 (neuronal differentiation 1)
- NEUROG1 (neurogenin 1)
- NEFH (neurofilament heavy chain)
- BHLHE23 (basic helix-loop-helix family member e23)
- NEUROG3 (neurogenin 3)
- NEUROD2 (neuronal differentiation 2)
- BHLHE22 (basic helix-loop-helix family member e22)
- PLP1 (proteolipid protein 1)
- NEUROD4 (neuronal differentiation 4)
- NEUROD6 (neuronal differentiation 6)
- OLIG1 (oligodendrocyte transcription factor 1)

Genes annotated directly: involved in, IEA (6):
- ZPR1 (ZPR1 zinc finger)
- SVBP (small vasohibin binding protein)
- GRM7 (glutamate metabotropic receptor 7)
- SLC25A46 (solute carrier family 25 member 46)
- L1CAM (L1 cell adhesion molecule)
- CAMSAP2 (calmodulin regulated spectrin associated protein family member 2)

Further genes annotated to more specific terms (203):
A0A8I3NQL9 A0A8I3Q597 A0A8I3RV69 A0A8I3RVQ1 A0A8I3S159 A0A8I3S197 ACTBL2 ACTG1 ACTL8 AFG3L2 ALCAM APLP1 APLP2 APP ARHGAP35 ARHGEF25 ARK2C B4GALT5 BDNF BOC BRSK1 BSG C12orf57 C9orf72 CDK5
CDK5R1 CELSR1 CELSR2 CELSR3 CHN1 CNTN1 CNTN2 CNTN3 CNTN4 CNTN5 CNTN6 COBL CRTAC1 CSF1R CSPG5 CTNNA2 CYFIP2 DAG1 DCC DOCK7 DRAXIN DSCAM DSCAML1 EDN1 EDNRA
EFNA1 EFNA2 EFNA3 EFNA4 EFNA5 EFNB1 EFNB2 EFNB3 ENAH EPHA1 EPHA10 EPHA2 EPHA3 EPHA4 EPHA5 EPHA7 EPHA8 EPHB1 EPHB2 EPHB3 EPHB4 EPHB6 FAT4 FLRT3 FOXB1
FZD3 GAP43 GDNF HMCN1 IGFALS ISL1 ISL2 KALRN KIFBP LAMA1 LAMA2 LAMA3 LAMB1 LAMB2 LAMB3 LAMB4 LAMC1 LAMC2 LAMC3 LGI1 LHX1 LOC119881742 LOC609612 LRTM2 MAP1A
MAP1B MAP1S MDGA1 MDGA2 MUSK MYCBP2 MYOT NELL2 NEO1 NFASC NFIB NOTCH1 NOTCH2 NPR2 NPTN NPTX1 NRCAM NREP NRP1 NRP2 NTN1 NTN3 NTN4 NTN5 NTNG1
NTNG2 NTRK1 OTX2 PALLD PITPNA PLPPR4 PLXNA3 PLXNA4 PPP1R8 PRICKLE1 PTK7 PTPRH PTPRJ PTPRO RAB10 RAB3A RAB8A RAC1 RIC1 ROBO1 ROBO4 RTN4 RYK SCN11A SDK2
SEMA3A SEMA3B SEMA3C SEMA3D SEMA3E SEMA3F SEMA3G SEMA4A SEMA4B SEMA4C SEMA4D SEMA4F SEMA4G SEMA5A SEMA5B SEMA6A SEMA6B SEMA6C SEMA6D SEMA7A SLIT1 SLIT2 SLIT3 SLITRK1 SLITRK2
SLITRK3 SLITRK4 SLITRK5 SLITRK6 SMN SMO SPAST SPEGNB SPG11 SSNA1 STK11 SZT2 TAOK2 TENM2 TENM3 TENM4 TRIM46 TRIO TUBB3 ULK1 ULK2 UNC5A UNC5B UNC5C UNC5D
VASP WNT5A ZDHHC17
